bcorl1
Homo sapiens, Harmonizome dataset GeneRIF Biological Term Annotations

BCL6 corepressor-like 1. The protein encoded by this gene is a transcriptional corepressor that is found tethered to promoter regions by DNA-binding proteins. The encoded protein can interact with several different class II histone deacetylases to repress transcription. Two transcript variants encoding different isoforms have been found for this gene. [provided by RefSeq, May 2010] (NCBI Entrez Gene Database, 63035)

Set type: biological term
Association: gene-biological term associations from literature-supported statements describing functions of genes
Measurement: association by literature curation

Genes (2):
- BCOR (BCL6 corepressor)
- BCORL1 (BCL6 corepressor like 1)
